Organism: Sus scrofa
Source: Gene Ontology annotations
Aspect: biological process
Evidence codes: IEA electronic annotation

Genes annotated directly: involved in, IEA (4):
ANKRD11 ATP6AP2 SSBP3 STRA6

Further genes annotated to more specific terms (11):
- CRISPLD2 (cysteine rich secretory protein LCCL domain containing 2)
- PRICKLE1 (prickle planar cell polarity protein 1)
- RAB3GAP1 (RAB3 GTPase activating protein catalytic subunit 1)
- RRAS (RAS related)
- MSX1 (msh homeobox 1)
- PTPN11 (protein tyrosine phosphatase non-receptor type 11)
- TGFB1 (transforming growth factor beta 1)
- TGFB3 (transforming growth factor beta 3)
- EP300 (E1A binding protein p300)
- NIPBL (NIPBL cohesin loading factor)
- CRISPLD1 (cysteine rich secretory protein LCCL domain containing 1)

GO term: head morphogenesis
The process in which the anatomical structures of the head are generated and organized. The head is the anterior-most division of the body.
Identifier: GO:0060323
Parent terms: is a anatomical structure morphogenesis; part of body morphogenesis; part of head development
Child terms with annotated genes: face morphogenesis (12)
